kinase inhibitor activity
Gallus gallus, Gene Ontology annotations

Binds to and stops, prevents or reduces the activity of a kinase.

Identifier: GO:0019210
Parent terms: is a enzyme inhibitor activity; is a kinase regulator activity
Child terms with annotated genes: protein kinase inhibitor activity (62)
Aspect: molecular function
Evidence codes: IEA electronic annotation

Genes annotated directly (3):
- LRP6 (LDL receptor related protein 6): enables, IEA
- RHOH (ras homolog family member H): enables, IEA
- PPP2R5A (protein phosphatase 2 regulatory subunit B'alpha): contributes to, IEA

Further genes annotated to more specific terms (61):
A0A8V0YBG2, ALG3, ANKLE2, ANKRD42, ATAD3B, CAMK2N1, CAV1, CDKN1A, CDKN1B, CDKN1C, CDKN2B, CEP43, CIB1, CIT, DEPTOR, DNAJC3, DUSP22, DUSP3, FAM212A, GPRC5B, GSKIP, HEXIM1, HSPA5, HSPB1, HTRA2,
HYAL2, IBTK, INKA2, KAT2B, LOC101751545, LOC419242, MBIP, NOLC1, PAK1IP1, PARVA, PKIA, PKIB, PKIG, PPEF2, PREX1, PREX2, PRKAG2, PRKAR1A, PRKAR2A, PRKAR2B, PRKRIP1, PTPRB, PTPRC, QARS, RACK1,
RPTOR, SH3BP5, SMCR8, SOCS3, SPRED1, SPRY1, SPRY2, SPRY3, SPRY4, TRIB1, YWHAB
